# phosphatidylinositol N-acetylglucosaminyltransferase activity

Organism: Schizosaccharomyces pombe
Source: Gene Ontology annotations
Aspect: molecular function
Evidence codes: IBA biological aspect of ancestor; IEA electronic annotation; IGI genetic interaction; ISM sequence model; ISO sequence orthology; ISS sequence or structural similarity; NAS non-traceable author statement

Catalysis of the reaction: UDP-N-acetyl-D-glucosamine + phosphatidylinositol = UDP + N-acetyl-D-glucosaminylphosphatidylinositol.

Genes annotated directly (6):
- gpi1 (phosphatidylinositol N-acetylglucosaminyltransferase): enables, IGI with SGD:S000003448 (part of GPI anchor biosynthetic process) PMID:9046095
- gpi15 (pig-H family GPI synthesis protein): contributes to, ISS (part of GPI anchor biosynthetic process) | enables, IEA
- gpi2 (pig-C family GPI synthesis protein): contributes to, ISM (part of GPI anchor biosynthetic process) | enables, IEA
- gpi3 (pig-A family phosphatidylinositol N-acetylglucosaminyltransferase subunit Gpi3): enables, IEA; IBA
- mug84 (pig-P phosphatidylinositol N-acetylglucosaminyltransferase subunit): contributes to, ISS (part of GPI anchor biosynthetic process)
- SPOM_SPAC227.19C (uncharacterized protein): contributes to, ISO (part of GPI anchor biosynthetic process)

Complexes and other annotated entities (1):
- Glycosylphosphatidylinositol-N-acetylglucosaminyltransferase complex: enables, NAS PMID:26474840

Identifier: GO:0017176
Parent terms: is a acetylglucosaminyltransferase activity
